neuron-to-neuron signaling pathway via the electrical synapse
Rattus norvegicus, Rat Genome Database Pathway Ontology annotations

A simpler pathway of neuron-to-neuron signaling involving the direct flow of ionic currents. It is a reciprocal pathway involving membrane-to-membrane apposition known as a gap junction.

Identifier: PW:0000273
Parent terms: is a neuron-to-neuron signaling pathways
Evidence codes: TAS traceable author statement

Genes annotated directly (2):
- Panx1 (Pannexin 1): TAS PMID:14597722
- Panx2 (pannexin 2): TAS PMID:14597722
